# ATP-dependent polydeoxyribonucleotide 5'-hydroxyl-kinase activity

Organism: Homo sapiens
Source: Gene Ontology annotations
Aspect: molecular function
Evidence codes: EXP inferred from experiment; IBA biological aspect of ancestor; IDA direct assay; IEA electronic annotation; NAS non-traceable author statement

Catalysis of the reaction: ATP + 5'-dephospho-DNA = ADP + 5'-phospho-DNA.

Genes annotated directly (4):
- N4BP2 (NEDD4 binding protein 2): enables, IDA PMID:12730195
- PNKP (polynucleotide kinase 3'-phosphatase): enables, EXP PMID:10446192; IDA PMID:10446193; IEA; IBA
- CLP1 (cleavage factor polyribonucleotide kinase subunit 1): enables, IDA PMID:17495927; IEA
- NOL9 (nucleolar protein 9): enables, IDA PMID:21063389; IEA

Complexes and other annotated entities (1):
- XRCC1 DNA repair complex: enables, NAS PMID:33087283

Identifier: GO:0046404
Synonyms: ATP-dependent DNA kinase activity
Parent terms: is a ATP-dependent polynucleotide 5'-hydroxyl-kinase activity
